antioxidant
Homo sapiens, Harmonizome dataset GeneRIF Biological Term Annotations

A substance that opposes oxidation or inhibits reactions brought about by dioxygen or peroxides. In European countries, E-numbers for permitted antioxidant food additives are from E 300 to E 324. (Chemical Entities of Biological Interest Ontology, CHEBI_22586)

Set type: biological term
Association: gene-biological term associations from literature-supported statements describing functions of genes
Measurement: association by literature curation

Genes (196):
PTEN, AGT, CBR3, SERPINA4, MAFK, PTGS2, APOE, GNAI2, NFKB1, XRCC1, ACADS, TFAM, CEBPD, OGG1, CYBB, CES1, CRP, APOA5, NOS3, ACTB, HFE, FANCD2, BAX, TP53, APOA4,
TOP2B, APOA2, AKR1C2, GSTP1, EPHX1, MAPK8, OLR1, GPX1, ATP1A1, GSK3B, H6PD, PRDX2, CAT, SOD2, IDH1, G6PD, CLU, CALR, GSTM1, CYB5R3, PEPD, NOX4, CUL3, JDP2, ETS1,
HMOX1, APP, SLC23A2, HIPK2, PTPN12, LCAT, EDN1, IDH2, MIF, CA3, FOXO1, GCLC, PRDX1, NGB, AGER, HMOX2, LETM1, RORA, SLC1A1, TXNRD2, APOC3, UCP2, PPARGC1A, NPC1, IL1B,
HP, UCHL1, CAV1, CEBPB, RELA, TGS1, HSPA1A, ACTN3, MSRA, GPX4, TNFSF10, ADIPOQ, BTG2, MPO, BRD2, DNAJB1, PIK3CG, KLF2, PREP, FOXO4, SIRT1, CDKN1A, PON1, PPARG, PRKN,
GSN, ATM, AKT1, SRC, FTH1, CP, NFE2L2, ALOX5, PRDX4, MAPK14, HDAC2, HIF1A, SOD3, ALB, DMPK, NQO1, APOM, UGT1A1, FTL, S100A6, SHC1, RETN, EPO, PRKCD, LCN1,
OLA1, KDR, PHB1, HMGCR, CERKL, GPX3, PPARA, CA4, SERPINF1, GFER, NNT, TXN2, PRDX6, PRKAA1, PDIA3, CBS, HSF1, KEAP1, SDHD, PRRX2, PARK7, BCL2, STC1, CARTPT, JUN,
ABCG2, JUND, AFP, BMI1, FGF2, IL6, TNF, GSR, SELENOK, APLN, SLC22A12, EP300, TXNRD1, SOD1, LTF, RLN2, LEPR, CCL2, PRDX5, CEBPG, HK2, PLTP, ACHE, SQSTM1, LIAS,
GLS2, CFLAR, MAFG, SCARB1, LANCL1, BRD4, SNCA, PON3, MIR17, CREM, TERT, PARP1, CHRNA7, TXN, TH, IL10, SMPD3, ATXN3, FOXO3, VEGFA, BLVRA
